neutrophil differentiation
Gallus gallus, Gene Ontology annotations

The process in which a myeloid precursor cell acquires the specialized features of a neutrophil.

Identifier: GO:0030223
Synonyms: neutrophil cell differentiation; neutrophil granulocyte differentiation; neutrophil granulocytopoiesis
Parent terms: is a granulocyte differentiation
Aspect: biological process
Evidence codes: IEA electronic annotation; ISS sequence or structural similarity

Genes annotated directly (3):
- LBR (lamin B receptor): involved in, IEA; ISS
- BAP1 (BRCA1 associated protein 1): involved in, IEA
- JAGN1 (jagunal homolog 1): involved in, IEA
